# head development

Organism: Bos taurus
Source: Gene Ontology annotations
Aspect: biological process
Evidence codes: IEA electronic annotation

The biological process whose specific outcome is the progression of a head from an initial condition to its mature state. The head is the anterior-most division of the body.

Genes annotated directly: involved in, IEA (6):
CHD7, FLRT3, CCDC32, SSBP3, STRA6, LDB1

Further genes annotated to more specific terms (218):
DAB2IP, HESX1, MEIS1, AQP1, ECE2, PCM1, SOX21, NCAPG2, SOX11, NDUFS4, PDSS2, EP300, NARS1, SMG9, ZIC1, EMX2, UTP3, SMC2, CKB, MBOAT7, FEZF1, LOC781679, IER3IP1, C5H12orf57, NUMBL,
NEUROG1, EGR2, DRAXIN, SMC4, PLXNA4, NFIB, TRNP1, MACROD2, MCPH1, ROBO2, HES1, UFM1, NOG, RAC1, TBR1, SOX14, PRICKLE1, LHX6, GIT1, DIXDC1, SLIT2, PLXNB2, PCDH18, SMO, SLC1A1,
DLL1, PROX1, NIPBL, CIC, EPHA7, PPT1, SEMA3E, OTX1, ATF5, CDK5R2, FOXB1, NEUROD2, ASCL1, FUT1, RTN4, CHD8, SHH, PHOX2B, NTRK2, HSPA5, UFC1, CLN5, SRGAP2, TMEM108, POU3F1,
ARNT2, ZNF365, WNT7B, DSCAML1, C1H21orf91, NRP2, AKIRIN2, PBX1, FOXC1, TGFB1, DDIT4, DHX37, CX3CR1, PBX4, EDNRA, WNT2B, ATXN1, CRISPLD2, ATF2, SCT, TMX2, NPY, INHBA, CXCR4, NUMB,
WNT2, SOX12, FOXG1, TSKU, EFHC1, TBC1D23, BPTF, TTBK2, SLC6A4, NOTO, GRHL2, QARS1, PALS1, MEIS3, KIF26A, VAX2, RAB18, EML1, SHROOM4, RAPGEF2, EN1, PTF1A, POU3F4, DCT, PROP1,
KDM4B, SEZ6L2, TUBA1A, AMIGO3, FAT4, SUN2, EMX1, EOMES, APOD, BLOC1S6, LRP6, SALL1, LAMB1, PLXNA3, HSPG2, KIF14, NKX2-6, NDE1, FAIM2, POU3F2, PBX3, AMIGO2, FXR1, GSK3B, WNT5A,
SEMA6B, CNTNAP2, VAX1, JHY, WDR62, SLC6A17, HTR6, CSF1R, SIN3A, UQCRQ, PTCH1, TRAPPC9, CNTN1, CDK5R1, GIT2, SETD1A, VPS51, FOXJ1, CBLN1, NEUROG2, A0AAF6YHR7, CHD5, LHX8, BGLAP, PLXNA1,
SALL3, SIX3, METTL14, RAB3GAP1, CNTN5, LAMA1, PAX6, GRID2, SEZ6L, ATXN1L, CLP1, WNT1, DMBX1, ANAPC7, POU3F3, NDEL1, MGARP, PAFAH1B1, AKNA, GPR161, RTN4RL1, BRINP1, GSX2, RELN, LRRK2,
MFSD2A, NNAT, CEND1, EPHB2, ADGRG1, ZNF335, ZDHHC16, BMP7, MAST1, MATCAP1, SOX15, BLOC1S2, COL3A1, SEZ6, NEUROD1, BAG6, A0AAA9SKG6, ANKRD11

Identifier: GO:0060322
Parent terms: is a animal gross anatomical part developmental process
Child terms with annotated genes: brain development (213); head morphogenesis (9); face development (11)
